Organism: Caenorhabditis elegans
Source: Gene Ontology annotations
Aspect: biological process
Evidence codes: IBA biological aspect of ancestor

Genes annotated directly (1):
- Y41E3.8 (Glycine Rich Secreted Protein): involved in, IBA

Further genes annotated to more specific terms (3):
egl-4, gcy-22, gcy-6

GO term: regulation of calcium-mediated signaling
Any process that modulates the frequency, rate or extent of calcium-mediated signaling, the process in which a cell uses calcium ions to convert an extracellular signal into a response.
Identifier: GO:0050848
Synonyms: regulation of calcium-mediated signalling
Parent terms: is a regulation of intracellular signal transduction
Regulates: regulates calcium-mediated signaling
Child terms with annotated genes: negative regulation of calcium-mediated signaling (1); positive regulation of calcium-mediated signaling (2)
